Gene list: TG(20:4(8Z,11Z,14Z,17Z)/14:0/20:4(8Z,11Z,14Z,17Z))
Species: Homo sapiens
Database: Harmonizome dataset HMDB Metabolites of Enzymes
Link: http://www.hmdb.ca/metabolites/HMDB55536
Set type: metabolite
Association: protein-metabolite associations by manual literature curation
Measurement: association by literature curation

Genes (34):
APOA1 APOA4 APOA5 APOB APOC3 APOE CD36 CEL CES1 CETP CPT1A CPT1B CPT2 DGAT1 DGAT2 LIPA LIPC LIPE LIPF LIPG LPL MGLL MOGAT1 MOGAT2 MOGAT3
MTTP P4HB PLB1 PNLIP PNLIPRP1 PNLIPRP2 PNPLA3 PNPLA4 SLC27A1
